Kinase: PDK1 (3-phosphoinositide dependent protein kinase 1)
Species: Homo sapiens
Database: KEA3, The Kinase Library library
Content: substrates predicted from peptide-array kinase motifs

Predicted substrates (889):
AANAT, AATF, ABCC4, ABL1, ABL2, ABRAXAS1, ACTA1, ACTA2, ACTB, ACTC1, ACTG1, ACTG2, ADAR, ADARB1, ADD1, ADD2, ADD3, ADRA1A, ADRA1D, AEBP2, AFAP1, AFDN, AHCTF1, AHDC1, AHNAK,
AHNAK2, AICDA, AKAP11, AKAP13, AKAP8, AKT1, AKT1S1, AKT2, AKT3, ALDOA, ALKBH5, ALYREF, AMOT, ANK1, ANK2, ANK3, ANKRD26, ANXA1, ANXA6, APBB1, APBB2, APC, APOBEC3B, AQP5, ARAP3,
ARCN1, ARFGAP3, ARHGAP19, ARHGAP21, ARHGAP23, ARHGAP27, ARHGAP29, ARHGAP39, ARHGAP45, ARHGAP9, ARHGEF11, ARHGEF12, ARHGEF16, ARHGEF17, ARHGEF18, ARHGEF2, ARHGEF26, ARHGEF28, ARID3A, ARID5B, ARMC1, ASAP1, ASAP2, ASH1L, ASPM,
ATOSB, ATP1B4, ATXN3, AURKA, AURKB, AURKC, BABAM1, BAG6, BAHD1, BAIAP2L1, BARD1, BCL11A, BCL11B, BEST1, BICD1, BICDL2, BIRC5, BLOC1S4, BLTP2, BLVRA, BMPER, BNIP3, BOD1L1, BORCS6, BRAF,
BRSK2, BUB1, CA9, CABLES1, CACNA1B, CACNA1C, CACNB2, CAD, CAMKK1, CAMKK2, CAPN2, CARD9, CARHSP1, CASKIN1, CASKIN2, CASP3, CASP7, CASP9, CBARP, CBL, CCDC6, CCDC88C, CCM2L, CCNF, CCNY,
CCPG1, CCSER2, CCT7, CD226, CD7, CDC25A, CDC42BPA, CDC7, CDCA2, CDCA3, CDCA7, CDK12, CDKN1B, CDR2, CDR2L, CENPF, CENPT, CEP131, CEP170, CEP170B, CEP72, CERT1, CFL1, CHAF1B, CHCHD3,
CHCHD6, CHERP, CHORDC1, CHP1, CHUK, CISD2, CLDN1, CLDN5, CLIP4, CLK1, CLK2, CLSPN, COBLL1, CRACDL, CREBBP, CTNNA1, CTNNA2, CTNNB1, CTNND1, CTTN, CUL4A, CWC22, CWF19L2, CYTH2, DACT3,
DAPK3, DAPP1, DCAF10, DCBLD1, DCLK2, DCLRE1C, DDX17, DDX20, DDX39A, DDX54, DENND1A, DENND1B, DENND4C, DEPTOR, DES, DGAT1, DHX15, DHX30, DISP2, DLC1, DLG1, DMWD, DMXL1, DNMT1, DNPH1,
DOCK7, DPYSL2, DROSHA, DSP, DUOX1, DVL1, DVL3, DYNC1LI1, E2F7, E4F1, ECT2, EEF2K, EEPD1, EGFR, EIF5A, EIF5AL1, ELF2, EML4, EMSY, ENAH, ENPP1, ENPP2, ENPP4, EP400, EPB41L4B,
EPPK1, EPRS1, EPS15L1, ERBB2, ERN1, ERRFI1, ESPL1, ESYT1, ETFA, EXOC2, EXPH5, FAM117A, FAM193A, FAM53B, FARP2, FASTKD4, FCER2, FGF2, FHOD1, FIGNL1, FLNA, FLNC, FMNL2, FOXA2, FOXK1,
FOXK2, FOXO3, FRAS1, FRMD8, FRS2, FRYL, FXYD1, GAB1, GAB2, GANAB, GAS2L1, GAS7, GATAD2A, GCLM, GFAP, GIMAP1-GIMAP5, GIPC1, GIT2, GLI1, GNA13, GNPDA1, GOLGA4, GPHN, GPR15, GRK7,
GRM7, GRWD1, GSK3A, GSK3B, GTF2F1, GTF2I, H1-0, H3-3A, H3-3B, H3-4, H3-7, H3C1, H3C10, H3C11, H3C12, H3C13, H3C14, H3C15, H3C2, H3C3, H3C4, H3C6, H3C7, H3C8, HABP4,
HAUS8, HCFC2, HCK, HDAC5, HEATR3, HECTD4, HERC1, HIVEP2, HIVEP3, HK2, HMBOX1, HNRNPF, HNRNPLL, HRH1, HSPA5, HSPA8, HSPB1, IGF1R, IGF2BP3, IKBKE, IL16, IL9R, ILF3, ILK, INCENP,
INPP5D, INPPL1, IQGAP2, IRAG2, IRS1, IRS2, IRS4, ITPR3, IWS1, JARID2, JUP, KALRN, KANK1, KANSL1, KAT6A, KCND3, KCNH2, KCNJ1, KCNJ11, KCNJ16, KCNJ5, KCNK3, KCNQ1, KCNQ2, KCNQ3,
KCTD10, KCTD3, KDM5A, KIAA0930, KIAA1217, KIAA1549L, KIAA1671, KIDINS220, KIF13B, KIF19, KIF27, KIF4A, KIFC1, KLC2, KLF2, KLF4, KMT2A, KMT2D, KNL1, KPNA3, KRT18, KRT19, LARP1, LARP4B, LATS1,
LATS2, LCP2, LIMD2, LIMK2, LMBRD2, LMNA, LMO7, LPAR1, LPCAT2, LRCH2, LRCH3, LRCH4, LRP2, LRP6, LRRFIP1, LTB4R2, LTBP1, LUZP1, MACF1, MAD2L1, MAP2K1, MAP3K11, MAP3K3, MAP4, MAP4K1,
MAP4K2, MAP4K3, MAP4K4, MAPKAP1, MAPT, MARCHF7, MARK1, MARK2, MARK3, MARK4, MDM2, MDM4, MELK, METTL3, MICAL3, MID1IP1, MIDEAS, MIIP, MINK1, MKI67, MMP14, MOB1A, MOB1B, MPHOSPH9, MPRIP,
MTCL1, MTSS1, MTUS1, MYBPC1, MYG1, MYH14, MYO10, MYO18A, MYO1C, MYO1G, MYO3A, MYO9B, MYOF, MYOM3, NADK, NAV1, NCBP3, NCF4, NCKAP5L, NCOR1, NDRG2, NDRG3, NEBL, NEDD4L, NELFA,
NES, NET1, NFATC2IP, NFIC, NFKB1, NFRKB, NHERF1, NHS, NHSL1, NHSL3, NIFK, NIT2, NME1, NOS3, NOTCH2, NOX5, NPAT, NR4A1, NSD1, NUAK1, NUAK2, NUMA1, NUMB, NUMBL, NUP133,
NUP93, NYAP2, OGFR, OGT, OSBPL10, OSBPL5, OXR1, OXSR1, P4HA1, PACS1, PAK1, PAK2, PAK3, PAK4, PANK4, PARD3, PARN, PARP12, PARVA, PASK, PATJ, PAWR, PCBP1, PCGF2, PCM1,
PCNX1, PDE10A, PDE4A, PDE4B, PDE4C, PDE4D, PDE7A, PDE7B, PDLIM2, PDPK1, PDS5B, PELI1, PELI2, PFAS, PFKFB2, PFKL, PFKM, PFKP, PFN1, PGK1, PHACTR4, PHF14, PHF24, PHGDH, PHLDB1,
PHLDB2, PHRF1, PIGB, PIK3AP1, PIK3R5, PIP5K1A, PIP5K1C, PITPNM2, PITPNM3, PKD2, PKN1, PKN2, PKN3, PKP1, PLCG1, PLD1, PLD2, PLEC, PLEK, PLEKHA3, PLEKHG2, PLEKHG3, PLEKHN1, PLEKHO1, PLEKHO2,
PLK1, PLK3, PLN, PLPP6, PLSCR1, PLXNA3, PLXNB1, POF1B, POLD2, POLE, POU5F1, PPARGC1A, PPAT, PPFIA3, PPHLN1, PPM1J, PPP1R10, PPP1R11, PPP1R12A, PPP1R12B, PPP1R1A, PPP1R1B, PPP1R1C, PPP1R3A, PPP1R3E,
PPP1R3G, PPP6R3, PRKACA, PRKACB, PRKACG, PRKAG2, PRKCA, PRKCB, PRKCD, PRKCE, PRKCG, PRKCH, PRKCI, PRKCQ, PRKCZ, PRKDC, PRKG1, PRKRA, PRKX, PROSER2, PRPSAP2, PRRC2A, PSMA2, PSMA5, PSMG1,
PTGER4, PTK6, PTPN14, PTS, PVRIG, PXN, QARS1, RAB10, RAB11A, RAB11B, RAB1A, RAB1B, RAB25, RAB27A, RAB27B, RAB30, RAB35, RAB3A, RAB3B, RAB3C, RAB3D, RAB44, RAB8A, RAB8B, RACGAP1,
RACK1, RAD51, RALGAPA2, RAP1GAP2, RAPGEF2, RASAL2, RASAL3, RASGRP2, RASSF1, RASSF8, RBM15B, RBM17, RBM28, RBPJ, RBSN, REEP3, REEP4, RELA, REM2, RET, REV1, REV3L, RGS18, RGS3, RHBDD1,
RIF1, RIN2, RING1, RIPOR2, RIPOR3, RNF5, ROBO1, RPL15, RPL27A, RPRD2, RPS6KA1, RPS6KA2, RPS6KA3, RPS6KA4, RPS6KA5, RPS6KA6, RPS6KB1, RPS6KB2, RPS7, RTKN, RUBCN, RUFY1, RUNDC3A, RUNX2, RUNX3,
RUSC2, S1PR1, SACK1E, SACK1H, SAMSN1, SAPCD2, SART1, SASH1, SATB1, SDCBP, SEC23A, SEC24A, SELENON, SEMA6A, SEMA6B, SENP3, SETD1A, SF3B1, SFMBT1, SGK1, SGK2, SGK3, SGO1, SGTB, SH2D3A,
SH2D3C, SH3BP2, SH3PXD2A, SHANK3, SHC1, SHKBP1, SIK1, SIK2, SIPA1, SLA, SLAIN1, SLAIN2, SLBP, SLC12A2, SLC12A3, SLC12A5, SLC14A2, SLC1A3, SLC20A1, SLC20A2, SLC25A46, SLC26A4, SLC27A2, SLC4A2, SLC4A4,
SLC66A2, SLC6A3, SLC8B1, SLC9A3, SLK, SLX9, SMAD3, SMCR8, SMIM13, SMTN, SMYD3, SNRPA1, SNX17, SON, SORBS1, SOWAHB, SPEG, SPEN, SPICE1, SPINDOC, SPN, SPTBN1, SPTBN2, SQSTM1, SRCAP,
SRF, SRGAP1, SRGAP2, SRRM1, SRRM2, SRSF10, SRSF2, SRSF7, SSH3, STAG2, STARD13, STATH, STIM1, STK10, STK24, STK25, STK26, STK39, STON2, SUCLG1, SUCO, SUGP2, SUN2, SUPT6H, SVIL,
SYNE1, SYNE2, SYNM, SYNPO2, TACC3, TAF2, TANC1, TAOK1, TAOK2, TAOK3, TBC1D1, TBC1D10C, TBC1D2, TBC1D3, TBC1D4, TBXA2R, TCF12, TCF20, TDRD3, TERF1, TERF2IP, TFE3, TFEB, TGFB1I1, TGM3,
THOC3, THOC5, THRAP3, TICRR, TKFC, TKT, TMEM123, TMEM131, TMEM94, TNFRSF11A, TNFRSF1A, TNFRSF4, TNIK, TNS1, TP53, TP53RK, TPD52L1, TPD52L2, TRAF2, TRAK1, TRAK2, TRAPPC14, TRIM17, TRIM3, TRIO,
TRIOBP, TRIP10, TRPC3, TRPC6, TRPM7, TRPV6, TSC2, TSC22D4, TTN, TUBA1A, TUBA1B, TUBA1C, TUBA3C, TUBA3D, TUBA3E, TUBB, TUBB3, TUBB4A, TUBB4B, TUSC2, TXN, UBA1, UBAP1, UBASH3B, UBR4,
UBR5, UBXN1, UCK1, UIMC1, ULK1, UNC119B, VASP, VCP, VDAC1, VIPAS39, VIPR1, VIPR2, WARS1, WASHC2A, WASHC2C, WDR62, WNK1, WNK2, WWC1, WWC2, WWC3, XRCC6, YBX3, ZBTB21, ZC3H13,
ZC3H7A, ZC3HAV1, ZCCHC17, ZDHHC5, ZFC3H1, ZFHX3, ZFP36L1, ZFP90, ZNF185, ZNF212, ZNF318, ZNF395, ZNF687, ZZEF1
